# localization within membrane

Organism: Saccharomyces cerevisiae S288C
Source: Gene Ontology annotations
Aspect: biological process
Evidence codes: IEA electronic annotation

Any process in which a substance or cellular entity, such as a protein complex or organelle, is transported to, and/or maintained in, a specific location within a membrane.

Genes annotated directly (1):
- BET2 (Rab geranylgeranyltransferase BET2): involved in, IEA

Further genes annotated to more specific terms (206):
VAC8, VPH1, SEC13, TIM9, EMC3, BTT1, SEC61, MIM2, GET2, NUP145, NUP157, MDM10, PEX3, STE24, NUP2, UBC13, EXO70, AST1, IST2, NUP85, TIM17, ERF2, COX18, SIL1, SEC3,
SRP21, HSP104, SBH1, BFR1, SRP14, YBR137W, SLM4, SLM1, CCZ1, SWF1, MDM12, EMC2, SAM50, EMC6, NCE102, CDC48, NUP57, YPT1, TOM5, TSC11, SSA4, SSA1, SEC18, RCR1, GLE2,
SCR1, SHR5, FRT2, TOM40, VAC7, VPS35, SFH5, EGD1, TOM20, BET4, NPL4, MRS6, CSR1, PFA5, SRN2, KAP95, SBH2, BCS1, ARL1, SEC65, PNT1, FRT1, MEH1, EFR3, NUP120,
EMC4, SGT2, SEC62, AST2, MMM1, HFL1, MBA1, AKR1, SAM35, GET3, EMC5, SEC14, EGD2, ICE2, YLH47, ECM9, SEC15, RRT2, SEC72, CHS6, LTV1, SSA3, SEC63, EXO84, GET1,
ARF1, TOM7, SRP101, MMS2, SRP54, SNX3, SSA2, SRO7, OXA1, PDR17, CHS5, BCH2, SEC6, SYS1, MDY2, ATG4, RTT10, IST1, NUP84, SRP102, SPO71, VPS28, LHS1, PEX19, DJP1,
SEC9, STE4, VPS17, SRP1, EMC1, MON1, COF1, SPF1, DRS2, SEC5, MAY24, VPS54, PEP8, NUP170, NUP159, PFA3, SYH1, VPS29, SSS1, SAM37, TOM70, SNC2, NUP100, OPY2, HRI1,
TMN2, MSP1, VPS52, FHN1, POM33, SSH1, SRP68, VPS74, MSS2, CRD1, SEC66, TMN3, SEC8, VPS5, MIM1, NUP133, BCH1, SEC4, GET4, TOM22, MDM38, GCS1, WSC4, TIM10, SNC1,
YNR021W, ARL3, RCY1, SLM2, CUE1, GTR2, SSO2, GTR1, STP22, YPP1, SNX4, EMP70, SRO77, SEC10, BUD7, ATG3, DNF3, PFA4, TOM6, EMC10, SSO1, VAC14, EAF1, KAR2, SRP72,
MRX15, ENT4, IMH1, NMT1, HOI1, YPT35

Identifier: GO:0051668
Synonyms: establishment and maintenance of localization in membrane; establishment and maintenance of position in membrane; localisation within membrane; localization to membrane
Parent terms: is a cellular localization
Child terms with annotated genes: nuclear pore localization (10); protein localization to membrane (61); establishment of protein localization to membrane (128); vesicle-mediated transport to the plasma membrane (57)
